MP_IMPAIRED_EMBRYO_IMPLANTATION
Mus musculus, MSigDB 2026.2.Mm, Mammalian Phenotype Ontology

impaired ability of the blastocyst and/or the uterine environment to successfully synchronize allowing attachment of the blastocyst to the epithelial lining of the uterus, its penetration through the epithelium and any subsequent physiological interactions necessary to sustain embryonic development

Exact source: MP:0001729

Members (18):
- Kdm3b (KDM3B lysine (K)-specific demethylase 3B)
- Adcyap1 (adenylate cyclase activating polypeptide 1)
- 4930590J08Rik (RIKEN cDNA 4930590J08 gene)
- Nos3 (nitric oxide synthase 3, endothelial cell)
- Mmachc (methylmalonic aciduria cblC type, with homocystinuria)
- Lpar3 (lysophosphatidic acid receptor 3)
- Znhit1 (zinc finger, HIT domain containing 1)
- Adamts1 (ADAM metallopeptidase with thrombospondin type 1 motif 1)
- Rybp (RING1 and YY1 binding protein)
- Csf1 (colony stimulating factor 1 (macrophage))
- Mrc1 (mannose receptor, C type 1)
- Ptpn11 (protein tyrosine phosphatase, non-receptor type 11)
- Ghr (growth hormone receptor)
- Per1 (period circadian clock 1)
- Greb1 (gene regulated by estrogen in breast cancer protein)
- Cfap276 (cilia and flagella associated protein 276)
- C3 (complement component 3)
- Il11ra1 (interleukin 11 receptor subunit alpha 1)
